pea3
Homo sapiens, Harmonizome dataset GeneRIF Biological Term Annotations

Set type: biological term
Association: gene-biological term associations from literature-supported statements describing functions of genes
Measurement: association by literature curation

Genes (32):
ABCB1, CCND2, CIC, CREBBP, CXCL8, CXCR4, EGFR, ELK1, ERBB2, ESR2, ETV1, ETV4, ETV5, JUN, LPP, MIR200B, MMP13, MMP14, MMP2, MMP9, MUC4, MYOD1, NCOA3, NOTCH1, NOTCH4,
PIN1, POU5F1, PTGS2, RBM14, STK11, VEGFA, WT1
